Organism: Homo sapiens
Source: ChEA3 tissue library, urinary
Content: genes co-expressed with the factor in samples of this tissue

Co-expressed genes (300):
AGO3, ZNF713, SLC35E3, FBXL20, MPV17L, TYW5, TRAPPC2, ZBTB8A, ZBTB25, ZNF891, GABPB2, ZNF557, ZNF383, DZANK1, ZNF382, CHST12, MAPKAPK5, LRIG2, BCAS4, ZNF445, PCBD2, YIPF4, SLC60A2, LINC02210, TMEM68,
CA5A, METTL2B, TOR1AIP2, ZBTB8B, FAM227A, MTPAP, ZNF7, ZNF766, SPRYD4, ZNF70, HEMK1, RAD51D, RPP14, ESCO1, TAF8, TLCD2, ZNF829, MDM4, YWHAQP5, ADGRD2, RP11-286N22.8, AACS, ZNF789, SAR1B, HINFP,
RP11-229P13.2, MED17, PCSK7, EXOSC6, AP006285.1, AP006285.2, ZNF674, DAPK2, MORN3, FCAR, SCAND2P, WDR73, C9orf85, MTO1, PLA2G2C, ATP6V0A2, ZNF793, RPS6P20, CTD-2245F17.3, TSPAN10, PRR27, SCAI, STKLD1, P2RX5-TAX1BP3, TMEM67,
ANKLE2, SPATA31C1, BTBD18, RP11-1016B18.1, HAMP, ORAI2, AP1M1, AC111200.2, DRC8, NRDE2, NOL9, AMD1P4, EIF3EP2, NCBP3, C15orf40, TSLIG3C, GFI1B, IL40, RPS6KA5, AL360294.1, PMCHL1, IRGQ, MED28, CYB561A3, C3orf62,
AC010287.1, IZUMO1, TRIM73, HIF1AN, RP11-333E13.4, ZNF397, PSPN, ZNF506, TRMT10B, GATD1, ETF1P2, TCEANC, PRAM1, ZNF714, IDO2, CA6, RP11-648O15.1, RBM28, AP5S1, THAP6, ASB18, GMEB1, ZNF8, AC005176.2, GOSR1,
CSF2RA, AC016712.1, FAM221A, KLHL33, PAAF1, TRIM72, LAT2, FAM177A1, KCNK6, RP11-77H9.1, IL12RB1, CRX, TM2D1, RSPH10B2, FUT2BP, DNAJC5B, SLC36A3, GATAD1, DUSP28, CCDC38, AC009967.3, DNAJC24, SH2D3A, SLC25A16, CABP4,
STMND1, OPA3, COX18, TVP23C, IZUMO2, TCEANC2, RSPH3, VENTXP4, TAS2R4, AC105339.1, C5AR2, PLCXD1, TRPC5, RP5-859M6.1, ARHGAP42P5, BEND2, RILPL1, XPNPEP3, LRRC36, TNFRSF9, CTD-2026D20.3, COX6B2, ST3GAL2, VTI1A, EFCAB11,
A1BG, RP11-226E21.4, USP8, GNAI3, SPP2, TSLIG1, GTF2IP11, POLR2J3, GCNA, N4BP2L2, C17orf75, PTGES3L, PBOV1, ZNF726, SETDB2, WDR31, PEX26, ZDHHC24, ARHGAP42P4, HERC4, GTF2IRD2, PSMG4, CEP43, TAS2R3, SMG1P7,
ZNF639, PDILT, OPRD1, RP11-444E17.6, ZNF675, ARIH1, DNAAF6, SPIRE2, RP11-820K3.3, MTND2P12, RP11-44F14.1, ZNF587, NANOG, ZNF483, VPS53, NBR2, DRAXIN, DNAL1, RP11-34P1.1, DAND5, AP4S1, HMGB3P21, ART3, ECT2L, SMAD2,
FBXO48, RP5-961K14.2, NPAP1P3, AC110926.4, EXD1, RP11-270M14.1, HMGB1P8, ING5, NSRP1, ARL11, MTND1P10, TMEM192, SPATA21, TERB2, CASP16P, HEATR9, ABCB9, ZNF599, KCNJ14, MRNIP, AC092933.4, GPN2, ORC4, NLRP12, TSPAN31,
FRRS1L, SPN, RP11-483G21.3, LRRD1, EPB41L4A, SRMP2, LY6G5C, TMEM45A, MTND4P30, MPLKIP, PROSER3, SLC19A4P, GK5, GPR12, ZNF26, CTRC, GPR82, CENATAC, AKR1D1, RP11-266I3.1, GP6, LETM2, RP11-1348G14.1, METTL21A, AC073551.1,
PNLIPP1, RP4-701O16.5, GRM6, SSTR2, AC007325.1, AC068044.1, ARPIN, RDH13, PANO1, NT5DC3, FAM131A, TMEM239, PSMD9, ZNF556, FANCD2OS, BRDT, FCRL2, UBE2Q2P2, ZNF765, CTD-2521M24.4, TRIM59, FLJ42102, TBC1D27P, PRXL2C, PIGL

Transcription factor: ZNF431 (zinc finger protein 431)
